hsa-miR-520h
Homo sapiens, ENCORI (starBase), predicted sites supported by Argonaute CLIP-seq

Targets (1882):
AAK1, ABCA1, ABCD2, ABHD13, ABHD2, ABHD3, ABHD5, ABI2, ABL2, AC009879.3, AC010323.1, AC012254.2, AC013489.1, AC027644.4, AC068831.6, AC068946.2, AC093884.1, AC116366.1, AC118553.2, AC132217.2, AC244197.3, ACAP2, ACBD5, ACER3, ACLY,
ACOX1, ACP1, ACSL1, ACSL3, ACTB, ACTR10, ACTR2, ACTR3, ACVR1, ACVRL1, ADAM10, ADAR, ADARB2, ADCY7, ADGRB2, ADGRF5, ADGRL2, ADGRL4, ADH5, ADIPOR1, ADIPOR2, ADNP, ADSS2, AFAP1, AFDN,
AFF4, AGAP3, AGO4, AGPAT5, AHCTF1, AHRR, AHSG, AK3, AKAP10, AKAP11, AKAP12, AKIRIN1, AL096711.2, AL135905.2, AL355312.5, ALDH3A2, ALDH5A1, ALG10B, ALG11, ALPK3, ALPP, AMER1, AMIGO2, AMMECR1, AMOTL1,
AMOTL2, ANGEL2, ANKLE1, ANKRD12, ANKRD46, ANKRD52, ANKS1A, ANLN, ANO6, ANP32E, ANXA2, AP000295.1, AP000356.5, AP000781.2, AP002990.1, AP1AR, AP1G1, AP1S1, AP1S2, AP1S3, AP5B1, AP5S1, APLN, APLP2, APOLD1,
AQP4, AR, ARCN1, AREL1, ARF1, ARF3, ARF6, ARFGEF2, ARFIP1, ARFRP1, ARHGAP29, ARHGAP32, ARHGAP42, ARHGAP5, ARHGEF11, ARHGEF12, ARHGEF9, ARID4B, ARIH1, ARL4A, ARL4C, ARL6IP1, ARL6IP5, ARLN, ARMC8,
ARMH3, ARRDC4, ARSB, ASAP2, ASCC3, ATAD1, ATAD2, ATAD2B, ATF5, ATG12, ATG13, ATG5, ATG9A, ATL3, ATM, ATMIN, ATP1B1, ATP2A2, ATP2B1, ATP2B4, ATP6V0E1, ATP6V1D, ATP8B1, ATP9A, ATPAF1,
ATXN1, ATXN7L3, AZIN1, B2M, B3GALNT1, B3GLCT, BACE2, BAMBI, BAX, BAZ2A, BCAT1, BCL10, BCL11A, BCL2, BCL7A, BCL9L, BCOR, BET1, BET1L, BFAR, BLMH, BLOC1S5-TXNDC5, BLTP3A, BMP6, BMPR2,
BNIP3L, BORCS7, BPNT2, BRD1, BRD9, BRWD1, BRWD3, BTAF1, BTBD3, BTBD7, BTG1, BTG2, BUB3, BZW1, C18orf54, C19orf12, C19orf47, C1orf115, C21orf91, C5orf24, C6orf120, C6orf62, CA2, CAAP1, CAB39,
CABLES2, CACUL1, CADM1, CADM4, CALD1, CALHM5, CALM1, CALM2, CALU, CAMK4, CAMSAP3, CAP2, CAPN2, CAPN7, CAPZA1, CARF, CARHSP1, CARNMT1, CASP2, CASP7, CAST, CAV1, CBLB, CBR4, CBX1,
CBX2, CBX3, CBX5, CCDC137, CCDC186, CCDC50, CCDC6, CCDC88A, CCDC88C, CCN1, CCN2, CCNC, CCND1, CCND2, CCND3, CCNG2, CCNL2, CCNT2, CCNY, CCPG1, CCS, CCSER2, CD2BP2, CD34, CD44,
CD46, CD47, CD59, CD69, CD80, CDC123, CDC14B, CDC42BPB, CDC42SE2, CDC50B, CDC73, CDCA7, CDCA8, CDH2, CDH5, CDK17, CDK2AP2, CDK4, CDK6, CDKN1A, CDKN1B, CDON, CDT1, CEACAM1, CEBPB,
CEBPG, CELF1, CELF2, CELSR1, CELSR2, CELSR3, CENPA, CENPB, CENPQ, CENPV, CEP164, CEP350, CEP57, CERK, CERS6, CFAP97, CGA, CGGBP1, CHAF1A, CHD1, CHD2, CHD7, CHD9, CHERP, CHIC1,
CHKA, CHML, CHMP7, CHSY1, CIT, CKAP2, CKAP4, CLASP2, CLCC1, CLCN3, CLDND1, CLIC4, CLOCK, CLSTN1, CMIP, CMPK1, CMTM4, CMTM6, CNOT12, CNOT2, CNOT6, CNOT6L, CNOT9, CNR1, COA3,
COL4A1, COL5A2, COL6A3, COPS8, COQ7, CORO1C, COTL1, COX20, CPEB3, CPNE1, CPNE8, CPOX, CPSF6, CRCP, CREB1, CREB3L2, CREBBP, CREBL2, CREBRF, CRIM1, CRKL, CRTC2, CRY1, CRYZ, CSDE1,
CSGALNACT1, CSGALNACT2, CSNK1E, CSNK1G2, CSNK1G3, CSNK2A1, CTDNEP1, CTDSPL, CTNNB1, CTSB, CTSL, CUL1, CUL3, CUL4A, CUL4B, CUX1, CX3CL1, CYB5B, CYB5R5, CYBRD1, CYP20A1, CYREN, DAG1, DAPK1, DBN1,
DBT, DCAF10, DCAF7, DCAF8, DCBLD2, DCP2, DCTN5, DDAH1, DDI2, DDOST, DDX17, DDX21, DDX3X, DDX47, DDX52, DDX6, DEK, DENND11, DENND5B, DEPTOR, DERL1, DESI2, DET1, DGKQ, DHCR24,
DHFR, DHX33, DHX40, DHX8, DICER1, DIDO1, DIP2B, DIPK2A, DKC1, DKK3, DLC1, DMD, DNAAF10, DNAJB14, DNAJB6, DNAJC10, DNAJC16, DNASE2, DNM1L, DOCK5, DPY30, DPYSL3, DSEL, DSN1, DSTN,
DSTYK, DTD2, DTL, DTX3L, DUSP5, DVL3, DYM, DYNC1LI2, DYNLRB1, DYRK1A, DYRK2, E2F1, E2F3, EAF1, ECT2, EDEM1, EEA1, EEF1G, EEF2K, EEIG1, EFCAB14, EFEMP1, EFNB1, EFNB2, EFR3A,
EGFR, EGLN2, EGR1, EGR3, EID1, EIF1AD, EIF1AX, EIF2S1, EIF3J, EIF4EBP2, EIF4G2, EIF4G3, EIF5, ELF4, ELK4, ELL2, ELMO1, ELP5, EMC10, EML4, EMP1, ENAH, ENC1, ENDOD1, ENO2,
ENPP5, EOLA2, EP300, EP400, EPAS1, EPB41L4A, EPC2, EPDR1, EPG5, EPHA2, EPHB4, EPM2AIP1, ERBB3, ERBB4, ERF, ERH, ERLIN2, ERMP1, ERP29, ERRFI1, ESCO2, ESPNL, ESR1, ESRP2, ESYT1,
ETF1, ETNK1, ETS1, ETS2, EVI2A, EXOC7, EYA4, F3, FADD, FADS1, FAM107A, FAM110B, FAM114A1, FAM120A, FAM120AOS, FAM13B, FAM241A, FAM3A, FAM53B, FAM76B, FAM89A, FANCI, FAR1, FAS, FASTK,
FASTKD3, FBN1, FBN2, FBXL3, FBXL5, FBXO22, FBXO28, FBXO31, FBXW2, FECH, FGFR1, FGG, FHIP2B, FIGN, FIGNL1, FIGNL2, FKBP14, FKBP1A, FLRT2, FLRT3, FMNL3, FN3KRP, FNBP1, FNBP1L, FNDC3A,
FOLR1, FOXC1, FOXF1, FOXF2, FOXK2, FOXO1, FOXQ1, FOXRED2, FRAT2, FRMD6, FRS2, FSAF1, FSD1L, FSTL1, FSTL4, FURIN, FXR1, FYCO1, FZD3, FZD4, FZD6, G2E3, G3BP1, G3BP2, GABRG2,
GADD45A, GAK, GALNT10, GALNT2, GALNT7, GART, GAS1, GASK1B, GATA3, GBF1, GCC2, GDA, GDI1, GEMIN4, GFI1, GFPT1, GGT7, GIGYF1, GINS1, GJA1, GJC1, GK5, GLCCI1, GLCE, GLDN,
GLRB, GLRX, GLS, GLUD1, GLUL, GMCL1, GNAI2, GNAI3, GNAQ, GNAS, GNB1, GNG12, GNL3L, GNPNAT1, GNS, GOLGA8A, GOLGB1, GOLIM4, GOLM1, GOLPH3, GORASP2, GOSR1, GPC1, GPCPD1, GPD1L,
GPM6B, GPNMB, GPR107, GPR137C, GPR180, GPX1, GRB10, GRB2, GREM1, GRHL2, GRK3, GSK3B, GTF2B, GUCD1, GXYLT1, H3-3B, HACD2, HACD3, HAUS2, HAUS6, HBP1, HBS1L, HDAC2, HEATR5A, HECTD2,
HECTD3, HECTD4, HEG1, HELZ, HELZ2, HERPUD1, HES1, HEY1, HIF1A, HIF1AN, HINT3, HIP1R, HIPK2, HIPK3, HIVEP2, HK1, HLF, HLTF, HMGA1, HMGA2, HMGB3, HMGN1, HMGN4, HMGXB4, HNRNPA0,
HNRNPA3, HNRNPC, HNRNPDL, HNRNPH1, HNRNPH3, HNRNPK, HNRNPUL1, HOOK3, HOXB8, HOXC8, HOXD13, HSBP1, HSP90AA1, HSPA4, HTATIP2, HTD2, HYCC1, HYCC2, HYOU1, ID2, IDS, IER3IP1, IFI6, IFNAR1, IFNAR2,
IFNGR2, IFRD1, IGF2, IGF2BP1, IGF2R, IGFBP3, IGFBP5, IGSF3, IKBIP, IKZF2, IKZF5, IL10RB, ILF2, ILF3, IMP3, IMPDH1, INIP, INO80D, INPP5F, INSIG1, INSIG2, INTS6, IP6K1, IPCEF1, IPMK,
IPO5, IQSEC1, IREB2, IRF8, IRX3, IST1, ITCH, ITFG1, ITGA3, ITGA6, ITGB1, ITPKB, ITPRID2, ITPRIPL2, IVNS1ABP, IWS1, JAG1, JAGN1, JAK1, JAM3, JARID2, JAZF1, JRK, KANK1, KAT2B,
KAT6A, KATNAL1, KCNJ10, KCNMA1, KCTD10, KCTD12, KCTD20, KDELR2, KDM2A, KDM3A, KDM6B, KDM7A, KDR, KDSR, KHDC4, KHDRBS1, KHNYN, KHSRP, KIAA0408, KIAA0930, KIAA1143, KIAA1191, KIAA1217, KIAA1328, KIAA1549,
KIAA1549L, KIAA1958, KIF13A, KIF14, KIF1B, KIF2C, KIF3A, KIF3B, KIF5C, KLC1, KLF10, KLF11, KLF12, KLF16, KLHL12, KLHL15, KLHL2, KLHL28, KLHL7, KMT2A, KMT2C, KMT2D, KMT5B, KPNA1, KPNA3,
KPNA5, KPNA6, KTN1, L2HGDH, L3MBTL3, LAGE3, LAMC1, LAMP2, LAMTOR5, LAPTM4B, LARP4, LARP4B, LATS1, LATS2, LBH, LBR, LCOR, LCP1, LDLR, LDLRAD3, LDLRAD4, LIF, LIFR, LIMD1, LIMK1,
LIMS1, LIN28A, LIN28B, LIN54, LIN7C, LINGO1, LIPA, LITAF, LLPH, LMBR1, LMNB1, LMO2, LNPEP, LNPK, LONP2, LOXL4, LPGAT1, LPIN2, LPL, LRATD2, LRP1, LRP11, LRP12, LRP6, LRPPRC,
LRRC57, LRRC58, LRRC59, LRRFIP1, LSM14B, LSM3, LTBP2, LUC7L2, LUC7L3, LYPLA1, LYRM2, LYRM4, M6PR, MACF1, MAD2L2, MAF, MAF1, MAFG, MAGI1, MAGT1, MAML1, MAN1A1, MAN1A2, MAP1B, MAP3K1,
MAP3K14, MAP3K7, MAP3K9, MAP4K3, MAP4K4, MAP9, MAPK1, MAPK8IP2, MAPKAPK2, MAPKBP1, MAPRE1, MAPRE2, MARCKS, MARS2, MAT2A, MAT2B, MATR3, MBLAC2, MBNL1, MBNL2, MBTD1, MBTPS2, MCC, MCFD2, MCL1,
MCM3, MDFIC, MDM2, MDM4, MEAK7, MED1, MED12L, MED13L, MED26, MED28, MED6, MEDAG, MEF2A, MEF2C, MEF2D, MEGF9, MEIS2, MET, METAP1, METTL14, METTL8, MFAP3L, MGAT4A, MGRN1, MIA3,
MID1, MIDEAS, MIER1, MIER3, MIGA1, MIMS2, MINDY2, MIOS, MIS12, MITF, MKI67, MKLN1, MKNK2, MLF2, MLLT10, MMP16, MMP2, MN1, MOB4, MOSPD2, MOXD1, MPV17L, MRFAP1, MRI1, MRPS16,
MRPS23, MRPS25, MSANTD4, MSI2, MSL1, MSL2, MSMO1, MTERF4, MTHFD2, MTMR12, MTMR2, MTMR3, MTMR9, MTPN, MTSS2, MTUS1, MXD1, MXI1, MXRA7, MYADM, MYBL1, MYC, MYCBP, MYCN, MYL12A,
MYO19, MYO1E, MYO5A, MYO9A, MYPOP, MYRF, MYZAP, MZT1, NAA15, NAA25, NAA40, NAA50, NAB1, NABP1, NAP1L1, NAP1L5, NAV2, NAV3, NBEA, NCAPD2, NCEH1, NCOA1, NCOA3, NCOA4, NCOA5,
NCOA7, NDC1, NDFIP1, NDUFA7, NEBL, NECTIN1, NEDD4, NEDD9, NEK6, NEK8, NEK9, NET1, NF1, NFAT5, NFATC3, NFIB, NFYC, NHLRC2, NHLRC3, NIN, NIPA1, NKAPD1, NKIRAS2, NKRF, NKTR,
NLK, NLN, NMD3, NOL4L, NOM1, NOTCH2, NOX4, NPAS2, NPEPL1, NPTX1, NR2C2, NR3C2, NR4A3, NR5A2, NRAS, NRBF2, NRBP1, NRIP1, NRP1, NRP2, NRSN2, NRXN3, NSD2, NT5E, NTM,
NUAK1, NUDCD3, NUFIP2, NUP153, NUP210, NUP43, NUP50, NUP54, NUP62, NUS1, NXF1, NXPE3, OAZ1, ODF2, OGA, OGT, ONECUT1, ONECUT2, OPN3, ORAI1, ORC4, OSBP, OSBPL10, OSBPL11, OSBPL8,
OSTM1, OTUD4, OTUD6B, OXR1, P2RY1, PAAF1, PABIR2, PABPC1, PABPC3, PAFAH1B2, PAH, PAK2, PALLD, PALS1, PALS2, PAM, PANK1, PANK3, PANX1, PAPOLG, PARD6B, PARP12, PATL1, PAWR, PAX9,
PBK, PCDH11Y, PCDH9, PCGF3, PCNP, PCNX1, PCYOX1, PCYOX1L, PDCD5, PDCD6-AHRR, PDE10A, PDE4A, PDE4B, PDE4D, PDIA3, PDIA4, PDIK1L, PDK1, PDK4, PDLIM1, PDP1, PDP2, PDPN, PDPR, PDS5A,
PDS5B, PEAK1, PELI2, PERP, PEX19, PFKFB3, PFN2, PGAP1, PGGT1B, PGK1, PGRMC1, PHACTR4, PHC1, PHF20, PHF6, PHLDA1, PHTF2, PI15, PIAS2, PIGM, PIK3C2A, PIK3R1, PIK3R3, PIKFYVE, PIM3,
PIP4K2A, PIP4P1, PITX1, PKN2, PKP4, PLAGL2, PLCB1, PLEKHA1, PLEKHA3, PLEKHB1, PLEKHF2, PLK2, PLPP1, PLXNA2, PNKD, PNMA8A, PNN, PNP, PNPLA2, PODXL, POGK, POGLUT3, POLDIP2, POLK, POLQ,
POLR2D, POLR2K, POLR2M, PON2, POU3F2, PPIC, PPIG, PPM1A, PPME1, PPP1R12A, PPP1R12B, PPP1R15B, PPP1R2, PPP1R3C, PPP1R9A, PPP2R3A, PPP2R5E, PPP3CA, PPP3CB, PPP3R1, PPP6C, PPP6R2, PPP6R3, PPT1, PRC1,
PRCP, PRDM1, PRDX3, PRELID3B, PRICKLE2, PRKAA1, PRKAB2, PRKACB, PRKAR1A, PRKAR2B, PRKCA, PRKCE, PRKDC, PRLR, PRMT6, PRNP, PROX1, PRPF40A, PRPSAP2, PRRC1, PRRC2C, PRRG4, PRRT3, PRRX1, PRSS23,
PRTG, PRXL2A, PSAP, PSAT1, PSEN1, PSMA1, PSMB1, PSMB4, PSMD10, PSMD12, PSME3, PSMG3, PTAR1, PTBP1, PTGFRN, PTK2, PTK2B, PTK7, PTP4A1, PTPN1, PTPN11, PTPN4, PTPRD, PTPRF, PTPRJ,
PTTG1IP, PUM1, PUM2, PURB, PXDN, PXMP4, PXN, PXYLP1, QDPR, QKI, QNG1, RAB11A, RAB11FIP1, RAB11FIP4, RAB11FIP5, RAB12, RAB14, RAB21, RAB22A, RAB23, RAB2A, RAB39B, RAB3B, RAB4B-EGLN2, RAB5B,
RAB6A, RAB8B, RABEP1, RABGAP1, RABGEF1, RABL3, RAC1, RACGAP1, RAD1, RAD23A, RAD23B, RAD50, RALA, RAMAC, RANBP2, RANBP9, RAP2B, RAP2C, RAPGEF5, RAPH1, RASGEF1B, RASSF8, RBBP5, RBFOX2, RBM12,
RBM15B, RBM28, RBMS2, RBP3, RBPMS, RBSN, RC3H1, RC3H2, RCAN3, RCC2, RCE1, RDH11, RECK, REL, REPS2, RESF1, RETSAT, RFC3, RGCC, RGS1, RGS2, RHOB, RICTOR, RIF1, RIMOC1,
RIMS1, RIT1, RMND5A, RNF11, RNF145, RNF182, RNF19A, RNF213, RNF215, RNF216, RNF26, RNF41, RNMT, RNPS1, ROCK2, RORA, RPL15, RPL22, RPL27A, RPN1, RPP14, RPRD1A, RPS6KA2, RRAGD, RRM2B,
RRP1B, RSAD2, RSBN1, RSF1, RSL1D1, RSL24D1, RTF1, RTN4, RUFY2, RUNDC1, RUNX1, RYR2, S100PBP, S1PR3, SACK1D, SAMD8, SAMTOR, SAP30BP, SAR1A, SATB2, SAXO6, SC5D, SCAF11, SCAMP4, SCARB2,
SCML1, SCML2, SCN2A, SCRN1, SDC1, SDC2, SDCBP, SDE2, SDF2L1, SDHD, SEC11A, SEC16A, SEC22C, SEC31B, SECISBP2L, SEH1L, SEL1L, SELENOF, SELENOI, SELENON, SELENOS, SEMA4C, SEMA6D, SENP1, SEPTIN11,
SEPTIN2, SEPTIN8, SERBP1, SERINC1, SERINC3, SERP2, SERPINB9, SERPINE1, SERPINE2, SESN1, SESN3, SESTD1, SET, SETD2, SETD7, SF3B6, SFMBT1, SFPQ, SFRP1, SGMS2, SGPL1, SH3BGRL2, SH3BP4, SH3GLB1, SH3RF3,
SHC1, SHCBP1, SHE, SHROOM3, SIK1, SIK2, SIKE1, SIN3B, SIRAL2, SKI, SLC11A2, SLC12A2, SLC12A7, SLC16A1, SLC17A5, SLC19A1, SLC1A2, SLC20A1, SLC24A3, SLC25A24, SLC25A36, SLC25A44, SLC2A3, SLC2A4RG, SLC30A10,
SLC30A6, SLC30A7, SLC31A1, SLC35A5, SLC35F5, SLC36A1, SLC38A1, SLC38A2, SLC39A10, SLC39A13, SLC39A14, SLC39A6, SLC40A1, SLC41A1, SLC43A3, SLC45A4, SLC46A1, SLC46A3, SLC4A7, SLC50A1, SLC71A1, SLC7A11, SLC7A2, SLC9A2, SLC9A6,
SLCO1A2, SLF2, SLK, SLU7, SMAD2, SMAD3, SMAD4, SMAD5, SMAD6, SMAD7, SMC1A, SMCHD1, SMOC2, SMPX, SMURF1, SMYD1, SNAP23, SNAPC3, SNRK, SNRNP48, SNRPD3, SNTB2, SNW1, SNX11, SNX18,
SNX9, SOAT1, SOCS3, SOCS4, SOCS6, SOD2, SON, SORBS1, SORBS2, SORT1, SOX11, SOX12, SOX5, SOX9, SP1, SPATA2, SPATS2L, SPECC1L, SPIDR, SPIN1, SPRED1, SPRY4, SPTLC1, SPTLC2, SPTSSA,
SPTY2D1, SRD5A1, SREBF1, SREK1IP1, SRFBP1, SRP9, SRPK2, SRRM1, SRSF1, SRSF11, SRSF2, SRSF6, SS18, SS18L1, SSR1, ST3GAL2, ST8SIA3, STARD4, STAT3, STAT5B, STAU1, STC1, STIM1, STK24, STK38,
STK38L, STK4, STX12, STX16-NPEPL1, STX7, SUB1, SUCLG2, SUCO, SUDS3, SUMF1, SUN1, SUPT16H, SV2A, SVIP, SYF2, SYNCRIP, SYNE2, SYNJ2BP, SYNM, SYNPO, SYPL1, SYS1, TAB2, TACC1, TADA1,
TADA2B, TAF4B, TAF5L, TAOK1, TARS3, TAX1BP1, TBC1D13, TBC1D2, TBC1D20, TBC1D25, TBC1D5, TBC1D9, TBKBP1, TBL1X, TBL1XR1, TBX3, TCEA1, TCEAL3, TCF3, TCF4, TCP1, TCP11L2, TEAD1, TEK, TENT4B,
TENT5A, TENT5B, TENT5C, TERF2IP, TET3, TFAM, TFAP2C, TFAP4, TFF1, TFG, TFRC, TGFBR1, TGFBR2, TGFBR3, TGOLN2, THBD, THRAP3, THRB, THUMPD1, TIA1, TIMM10B, TIPRL, TJP1, TLE4, TLN2,
TM2D3, TM4SF1, TMBIM6, TMED10, TMED3, TMED5, TMED7, TMEM106B, TMEM123, TMEM132B, TMEM161B, TMEM167B, TMEM170B, TMEM181, TMEM192, TMEM209, TMEM243, TMEM33, TMEM43, TMEM64, TMEM65, TMEM87B, TMF1, TMPO, TMT1A,
TMTC1, TMTC4, TMX3, TNFAIP1, TNFRSF10B, TNFRSF10D, TNFRSF19, TNFRSF1B, TNFRSF21, TNFSF11, TNPO1, TNRC6A, TNRC6B, TOB2, TOMM20, TOP2A, TP53, TP53INP1, TP53INP2, TPD52, TPM1, TPM3, TPM4, TPP1, TPRG1L,
TRA2B, TRAK1, TRAK2, TRAM2, TRAPPC13, TRAPPC3, TRIB1, TRIB3, TRIM13, TRIM2, TRIM22, TRIM23, TRIM24, TRIM33, TRIM36, TRIM37, TRIM8, TRIP6, TRMT10B, TRNP1, TRPM7, TRPS1, TRUB1, TSC1, TSC22D1,
TSC22D2, TSC22D3, TSEN15, TSHZ3, TSPAN13, TSPAN14, TSPYL1, TSPYL4, TTBK2, TTL, TTPAL, TUBB6, TUBD1, TUFM, TULP4, TVP23B, TWSG1, TXNDC5, TXNIP, UBA52, UBA6, UBAP2L, UBE2A, UBE2D2, UBE2N,
UBE2R2, UBE2W, UBE3C, UBFD1, UBL4A, UBN2, UBP1, UBQLN1, UBQLN2, UBR3, UBXN4, UCHL1, UFL1, UGP2, UHMK1, UHRF2, UNC93B1, UNG, UNKL, UPF1, URB2, USO1, USP12, USP16, USP22,
USP24, USP25, USP3, USP31, USP46, USP53, UTP14C, UTP20, UTRN, VASH1, VASH2, VAV3, VCL, VEGFA, VEZF1, VGLL3, VMP1, VPS13C, VPS26A, VPS36, VPS37B, VPS37C, VXN, WASF2, WDFY1,
WDFY3, WDR1, WDR33, WDR36, WDR37, WDR43, WDR47, WDR6, WDR82, WEE1, WIPI2, WNK1, WNT5A, WRNIP1, WTAP, WWP1, XPNPEP3, XPO4, XPO7, XRCC2, XRCC6, XRN2, YES1, YME1L1, YOD1,
YRDC, ZBTB10, ZBTB33, ZBTB34, ZBTB38, ZBTB39, ZBTB41, ZBTB5, ZBTB7A, ZC3H12C, ZC3H14, ZC3HAV1, ZC3HAV1L, ZCCHC14, ZCCHC17, ZCCHC2, ZCCHC8, ZDHHC21, ZDHHC9, ZFAND3, ZFAND5, ZFHX3, ZFP30, ZFP36L1, ZFP36L2,
ZFP82, ZFP91, ZFR, ZHX1, ZIC1, ZKSCAN1, ZKSCAN2, ZKSCAN5, ZKSCAN8, ZMAT2, ZMAT3, ZMIZ1, ZNF106, ZNF107, ZNF148, ZNF200, ZNF207, ZNF239, ZNF264, ZNF266, ZNF281, ZNF282, ZNF292, ZNF304, ZNF317,
ZNF318, ZNF320, ZNF37A, ZNF383, ZNF385A, ZNF468, ZNF493, ZNF496, ZNF507, ZNF512B, ZNF516, ZNF618, ZNF621, ZNF627, ZNF644, ZNF664, ZNF697, ZNF704, ZNF714, ZNF721, ZNF740, ZNF770, ZNF776, ZNF783, ZNF823,
ZNF83, ZNF92, ZNFX1, ZRANB2, ZSCAN32, ZXDB, ZYG11B
